Transcription factor: OVOL3 (ovo like zinc finger 3)
Species: Homo sapiens
Database: ChEA3 tissue library, lymphatic
Content: genes co-expressed with the factor in samples of this tissue

Co-expressed genes (300):
RP11-277I20.2 AE000658.25 AC022153.1 NRBF2P1 DUXB AC009945.4 RP11-674I16.1 TMEM14DP RNF19BPX ZNF847P NF1P5 AC005758.1 H1-8 RP4-612C19.1 MTCO2P31 UBQLN4P2 FRG2GP TRAPPC2P5 RP11-204E4.4 CSF2RBP1 BTF3L4P4 CSPG4P3Y CSPG4P4Y CTD-2528L19.3 HNRNPH3P1
RPL21P71 NRBF2P3 COX5AP2 RP11-307L3.2 RP11-547M24.1 KRTAP4-8 OR7E1P RP11-560G2.2 CTD-2275D10.2 RPS15AP6 RP5-988G15.1 AC013262.1 KRTAP21-4P RP11-790I12.6 CICP23 HIGD1AP8 RP11-208G20.3 QRSL1P2 LARP1BP2 UNC93B4 RP11-51L5.3 LCE3D ZNF209P RP11-569G9.7 AC073055.2
RP11-193I22.2 PPIAP13 REXO1L8P XXYAC-YM21GA2.1 RP11-188I24.1 OR8B3 PDCL3P6 TACC1P1 DDX6P2 RPL18AP8 PGGT1BP1 PIGUP1 TEX55 KRT8P37 DUTP6 ELOCP2 MED15P6 CTC-260E6.12 RP11-156F23.2 PPIAP24 RP11-674I16.2 RP13-347D8.7 PHB1P1 MTCO3P13 RPL15P1
TAF13P2 DPY19L1P2 EEF1B2P5 RP11-262M14.2 RP11-444J21.2 RP11-613C6.4 SOCS5P2 OR4F7P RP11-274J2.1 TUBA3GP PSMC1P12 RP11-476C8.2 NCAPGP2 RP11-391J13.1 TSSK1A RP11-277I20.3 RP11-90H3.1 RP11-336N8.3 CTD-2290P7.1 ANKRD66 DUX4L18 RP11-232D9.1 AC104978.1 TPPP2 RP11-104C4.6
OSTCP5 NDUFAF4P1 RP11-572M11.2 RPL5P14 THAP5P1 RP11-603K19.1 RP11-638I2.10 ECEL1P1 Z69890.1 UBE2V2P3 COP1P1 TSEN15P2 TMOD4 RP11-195F19.29 OR9A1P TERF1P5 TRBV22-1 RP3-522J7.5 KRT82 OR8B7P GAPDHP31 RP11-313M3.1 ADAM18 ETF1P1 RP11-548K12.6
RP11-271K11.5 GJA6P GALNTL5 RP11-420A21.1 RP11-640B6.1 RP13-258O15.1 S100A7A RP11-40H20.5 RPS12P20 AC005336.5 CCT4P2 NECAP1P2 OR7E117P AC010412.1 AC022405.1 RP11-333A23.2 RP11-108O10.8 NDUFAF4P4 MTND1P32 CTB-79E8.3 RP11-60C6.5 RP11-57C19.2 KRT8P50 OR8A2P CCDC172
RP5-1132H15.3 CNN2P8 RPS27P14 RP11-793K1.1 RP11-142L4.2 RPL36AP29 RP11-565P22.6 TUBB4AP1 ERHP1 AP000866.1 ABHD17AP1 SBF1P1 ANKRD34C PDE6H HAUS6P1 CTC-512J14.5 INS-IGF2 RP11-1396O13.13 RP11-972K6.1 LLFOS-48D6.2 RP3-407E4.4 UGT1A13P AL358852.1 ACTG1P22 RP11-330L19.1
RPL17P49 HTR5BP RP11-720N19.1 SNRPGP2 MTND4P14 NLRP9P1 SACK1C AL031664.1 MTHFD1P1 RP3-406A7.5 AC078899.3 TMPRSS5 SUMO2P20 MTND6P18 ACTG1P16 RP11-360D2.2 RP5-1163L11.2 RP11-4K3__A.3 RPL26P30 RP11-631M21.7 L34079.2 VN1R82P RP11-831F12.3 RP11-813P10.2 UBTFL11
PIGY AC021016.7 MTCO1P45 RP11-973N13.2 RPS3AP46 EDDM3CP AC013474.4 PPIAL4A ZNF725P TBC1D28 KCNIP4 CICP18 RP5-1009N12.1 FRG1KP RP4-728D4.3 TSSK6 CTC-273B12.7 RPL37AP1 RP11-504P24.5 OR10V3P RP13-228J13.5 RP11-259P6.3 CFL1P4 TRBVB RP11-76H14.2
GAPDHP28 HNRNPLP1 MTND5P13 WI2-89927D4.1 OCM FAM107A AC067945.3 MIP OR7E125P NOG SLC60A2P1 CTD-2576D5.3 BX255923.2 APOBEC3D RP3-340B19.2 RP11-337A23.5 CICP19 RPL23AP46 TBC1D29P ENSAP2 DCDC2B RHOXF2B TATDN1P1 VN1R5 MTMR8
YBX1P4 AL513412.1 RPL7AP60 UBE2FP1 TLR12P GTF2H5 TTPAL RPS26P28 RP11-305M3.2 NMUR2 RP5-1061H20.3 AC107982.4 RP11-777J24.1 MEIOSIN FTLP5 PPIAP7 C3orf49 AC068657.2 MIXL1 TRIM13 NAA11 RP11-38O23.4 BIN2P1 PAX7 CTC-281F24.2
C17orf100 RP11-447L10.1 CCDC170 EEF1DP4 MCTS2 RPL4P6 RP11-24B13.2 RPL7P36 RP11-72B4.2 RP11-154D6.2 PRSS3P1 LYPD4 CYCSP38 NTNG1 AC012501.3 RP11-396M11.1 DNAJA1P3 UBE3AP2 HSPA8P18 HIGD1AP14 AC013470.8 SENP7 AC010677.5 RPL34P26 TDRKH
